# ZC3H8 (zinc finger CCCH-type containing 8)

Organism: Homo sapiens
Source: ChEA3, Enrichr query co-occurrence library
Content: the 300 genes that most often appear with the factor in gene lists submitted for enrichment analysis

Co-occurring genes (298):
POLR1B, NCOA3, BHLHE40, HOOK2, EPRS1, EGR1, LRIG1, POLR1G, CISD2, AURKB, PDPK1, NOP58, DUSP12, MYC, COLEC11, RRM2, NUCLEOLIN, RRP15, SERPINB8, PITRM1, DKC1, POPDC1, NOP56, GTPBP4, DTL,
DDR2, DDIT4, DDX21, SOAT2, POLR2D, TXNIP, VSIG2, WDR43, PSAT1, ASNS, ITM2C, RRS1, UBE2T, FANCA, GADD45A, CTPS1, RAD51, CELSR1, SLC7A5, ATF3, MCM6, MTHFD2, RFC4, FEN1, PXDN,
PRNP, CCND1, CDKN1A, TSC22D3, IFRD1, GDF15, WDR75, JUN, SLC25A21, MRPS7, NOP16, RPF2, CEBPZ, GMNN, SLC1A5, GNL3, SLC7A11, TOP2A, CHEK2, HSPH1, MCM3, CENPE, HNRNPU, HMGB2, CCNB1,
NIFK, DDX18, TIPIN, PNN, RNASEH2B, RNASEH2A, TRIB3, EZH2, MIS18BP1, RAD51C, DDX46, WDR12, BLM, GEMIN5, KIF11, CDCA7, CCNE2, PUS7, TFRC, PMAIP1, PHLDA1, DIMT1, KLF6, LYAR, PGF,
SLC39A10, MCM10, FOS, MCM7, NPM1, JUNB, RBM25, RGS2, PIGU, MRPS12, LTV1, CSE1L, NOLC1, CHAC1, GARS1, CITED2, SRSF7, PRIM1, NFIL3, PBK, ECT2, NOL6, SGK1, SMIM29, CEBPB,
SLC16A1, MAD2L1, SOCS2, CCN2, DNPEP, CENPF, DNAJC9, VEGFA, BTG2, IVNS1ABP, INSL6, NOP2, GPT2, CDCA5, TRAF3, PCDHB16, SRSF2, PAK1IP1, RND3, ID3, DNA2, SHMT2, CTDSP2, FLNB, ID1,
HMOX1, UPF3B, H1-2, RPP40, CMSS1, BUB1B, PCNA, SMC4, CCN1, LUC7L3, CDK1, AMD1, NOC3L, TSR1, NPM3, CSTF3, PHGDH, KPNA2, CCNA2, CDC20, IRS2, TPM1, VRK1, PLK2, SLC3A2,
VIM, SLC25A33, SYNCRIP, RRP9, DSCC1, SLC38A2, RRP12, ASPM, CHD6, ELOVL6, BRCA1, SKP2, RSL1D1, FZD9, PDSS1, SLC1A4, SRSF1, TFAM, NAT10, HSP90AA1, CDC7, RUVBL1, MLF2, SRCAP, RCC1,
DDIT3, BIRC5, PPIL1, RGS16, SLC20A1, FKBP5, DHX9, WDR77, NDUFAF4, CARS1, USP36, IDI1, CKS2, MSH2, HMGCS1, HECA, YARS1, COASY, MKI67, XPO1, PRKCSH, MCM5, HMMR, HJURP, TPX2,
KLF4, DUSP6, TRIP13, RRP1B, PPRC1, FUBP1, BRCA2, MPHOSPH6, PRC1, THBS1, FANCI, PNPT1, PPIF, DHX36, DHRS3, CENPK, MCM4, WDR74, DHX15, EIF5B, GPCPD1, HSPA4L, SLC7A1, HSPB1, ABCE1,
ETV5, MRPL41, MRTO4, HERPUD1, PFKFB3, UGCG, PALB2, MTHFD1L, NIBAN1, NUF2, AURKA, SARS2, CDKN3, NETO2, DLGAP5, EXOSC2, TIPARP, MAT2A, FBXO5, ATAD2, EXOSC8, ARRDC3, LMNB1, DUSP5, CD55,
AHCTF1, FBL, ZFP36L1, FARSB, PNISR, STMN1, DHX8, DLEC1, TNFRSF12A, CDCA8, AKAP12, THOC1, HHAT, MARS2, ITGA6, CNTN1, DNMT1, NT5E, IARS1, MAFF, MRTFA, WDR3, HOOK1
